Organism: Gallus gallus
Source: Gene Ontology annotations
Aspect: molecular function
Evidence codes: IEA electronic annotation

Genes annotated directly: enables, IEA (5):
APOA1, CD36, HSPD1, PLTP, SCARB1

GO term: high-density lipoprotein particle binding
Binding to high-density lipoprotein particle, a lipoprotein particle with a high density (typically 1.063-1.21 g/ml) and a diameter of 5-10 nm that contains APOAs and may contain APOCs and APOE.
Identifier: GO:0008035
Synonyms: HDL binding
Parent terms: is a lipoprotein particle binding
